Organism: Mus musculus
Source: TransmiR v3, ChIP-seq

Level 1: binding at a predicted promoter (225):
mmu-let-7b, mmu-let-7c-1, mmu-let-7c-2, mmu-mir-101a, mmu-mir-101c, mmu-mir-10a, mmu-mir-10b, mmu-mir-1190, mmu-mir-1191b, mmu-mir-1199, mmu-mir-12180, mmu-mir-12181, mmu-mir-12182, mmu-mir-12185, mmu-mir-12186, mmu-mir-12187, mmu-mir-12188, mmu-mir-12191, mmu-mir-12192, mmu-mir-12193, mmu-mir-12194, mmu-mir-12195, mmu-mir-12196, mmu-mir-12197, mmu-mir-12198,
mmu-mir-12201, mmu-mir-12202, mmu-mir-12205, mmu-mir-12206, mmu-mir-1231, mmu-mir-125b-1, mmu-mir-125b-2, mmu-mir-1271, mmu-mir-129-1, mmu-mir-129-2, mmu-mir-130b, mmu-mir-132, mmu-mir-138-2, mmu-mir-139, mmu-mir-141, mmu-mir-146b, mmu-mir-150, mmu-mir-1668, mmu-mir-187, mmu-mir-1901, mmu-mir-1906-1, mmu-mir-192, mmu-mir-1932, mmu-mir-1936, mmu-mir-194-1,
mmu-mir-194-2, mmu-mir-1941, mmu-mir-1945, mmu-mir-1946b, mmu-mir-1954, mmu-mir-195a, mmu-mir-1968, mmu-mir-196a-1, mmu-mir-1970b, mmu-mir-1970c, mmu-mir-200c, mmu-mir-203, mmu-mir-203b, mmu-mir-204, mmu-mir-212, mmu-mir-215, mmu-mir-218-2, mmu-mir-219a-1, mmu-mir-21c, mmu-mir-23a, mmu-mir-24-2, mmu-mir-26a-1, mmu-mir-27a, mmu-mir-2861, mmu-mir-29a,
mmu-mir-29b-1, mmu-mir-301b, mmu-mir-3065, mmu-mir-3067, mmu-mir-3073b, mmu-mir-3074-1, mmu-mir-3074-2, mmu-mir-3079, mmu-mir-3083b, mmu-mir-3086, mmu-mir-3088, mmu-mir-3089, mmu-mir-3093, mmu-mir-3100, mmu-mir-3102, mmu-mir-3108, mmu-mir-330, mmu-mir-338, mmu-mir-342, mmu-mir-3470a, mmu-mir-3473c, mmu-mir-365-2, mmu-mir-3960, mmu-mir-3962, mmu-mir-3965,
mmu-mir-3968, mmu-mir-3969, mmu-mir-449a, mmu-mir-449b, mmu-mir-449c, mmu-mir-466f-4, mmu-mir-483, mmu-mir-484, mmu-mir-486a, mmu-mir-497a, mmu-mir-497b, mmu-mir-5103, mmu-mir-5104b, mmu-mir-5107, mmu-mir-511, mmu-mir-5110, mmu-mir-5112, mmu-mir-5118, mmu-mir-5119, mmu-mir-5129, mmu-mir-5135, mmu-mir-5136, mmu-mir-5615-1, mmu-mir-5620, mmu-mir-5627,
mmu-mir-592, mmu-mir-615, mmu-mir-6236, mmu-mir-6239, mmu-mir-6346, mmu-mir-6347, mmu-mir-6349, mmu-mir-6358, mmu-mir-6361, mmu-mir-6366, mmu-mir-6369, mmu-mir-6376, mmu-mir-6383, mmu-mir-6386, mmu-mir-6394, mmu-mir-6397, mmu-mir-6404, mmu-mir-6406, mmu-mir-6409, mmu-mir-6416, mmu-mir-6537, mmu-mir-6538, mmu-mir-6546, mmu-mir-669n, mmu-mir-670,
mmu-mir-674, mmu-mir-681, mmu-mir-684-1, mmu-mir-684-2, mmu-mir-688, mmu-mir-6917, mmu-mir-6927, mmu-mir-6929, mmu-mir-6940, mmu-mir-695, mmu-mir-6961, mmu-mir-6981, mmu-mir-6982, mmu-mir-6989, mmu-mir-6995, mmu-mir-7004, mmu-mir-7005, mmu-mir-7011, mmu-mir-7025, mmu-mir-7040, mmu-mir-7045, mmu-mir-7047, mmu-mir-7055, mmu-mir-7058, mmu-mir-7072,
mmu-mir-7076, mmu-mir-708, mmu-mir-7085, mmu-mir-7088, mmu-mir-7089, mmu-mir-7091, mmu-mir-711, mmu-mir-713, mmu-mir-718, mmu-mir-7210, mmu-mir-7212, mmu-mir-7214, mmu-mir-7215, mmu-mir-7220, mmu-mir-7222, mmu-mir-7223, mmu-mir-7233, mmu-mir-7235, mmu-mir-7239, mmu-mir-7240, mmu-mir-760, mmu-mir-762, mmu-mir-7666, mmu-mir-7671, mmu-mir-7678,
mmu-mir-7687, mmu-mir-7688, mmu-mir-770, mmu-mir-7b, mmu-mir-802, mmu-mir-8091, mmu-mir-8096, mmu-mir-8099-1, mmu-mir-8105, mmu-mir-8109, mmu-mir-8110, mmu-mir-8111, mmu-mir-8115, mmu-mir-8116, mmu-mir-8120, mmu-mir-873b, mmu-mir-874, mmu-mir-9-1, mmu-mir-9-2, mmu-mir-9-3, mmu-mir-9718, mmu-mir-9768, mmu-mir-9769, mmu-mir-99a, mmu-mir-9b-1

Level 2: binding at a promoter supported by high-throughput data (486):
mmu-mir-99b, mmu-mir-6359, mmu-mir-3109, mmu-mir-3081, mmu-mir-8107, mmu-mir-3084-1, mmu-mir-450a-2, mmu-mir-5116, mmu-mir-3062, mmu-mir-676, mmu-mir-1962, mmu-mir-6998, mmu-mir-7092, mmu-mir-7030, mmu-mir-532, mmu-mir-199a-2, mmu-mir-3098, mmu-mir-1898, mmu-mir-6978, mmu-mir-7021, mmu-mir-101b, mmu-mir-7016, mmu-let-7f-1, mmu-mir-486b, mmu-mir-7032,
mmu-mir-6956, mmu-mir-3077, mmu-mir-6925, mmu-mir-5617, mmu-mir-1964, mmu-mir-1894, mmu-mir-7036b, mmu-mir-103-2, mmu-mir-6392, mmu-mir-6908, mmu-mir-30c-2, mmu-mir-6926, mmu-mir-7074, mmu-mir-744, mmu-mir-7682, mmu-mir-1957a, mmu-mir-501, mmu-mir-7073, mmu-mir-3094, mmu-mir-3618, mmu-mir-3068, mmu-mir-3154, mmu-mir-1948, mmu-mir-6943, mmu-mir-721,
mmu-mir-7082, mmu-mir-106b, mmu-mir-3473g, mmu-mir-6991, mmu-mir-6418, mmu-mir-6911, mmu-mir-26a-2, mmu-mir-664, mmu-let-7d, mmu-mir-6769b, mmu-mir-6374, mmu-mir-1930, mmu-mir-7003, mmu-mir-7050, mmu-mir-7048, mmu-mir-3474, mmu-mir-491, mmu-mir-15a, mmu-mir-763, mmu-mir-7041, mmu-mir-5122, mmu-mir-6902, mmu-mir-5618, mmu-mir-3092, mmu-mir-5123,
mmu-mir-6975, mmu-mir-339, mmu-mir-1291, mmu-mir-148a, mmu-mir-3112, mmu-mir-7022, mmu-mir-5114, mmu-mir-6539, mmu-mir-6371, mmu-mir-6930, mmu-mir-8106, mmu-mir-301a, mmu-mir-3063, mmu-mir-1933, mmu-mir-98, mmu-mir-7064, mmu-mir-5121, mmu-mir-324, mmu-mir-6955, mmu-mir-8108, mmu-mir-6954, mmu-mir-7231, mmu-mir-671, mmu-mir-3075, mmu-mir-6901,
mmu-mir-7024, mmu-mir-214, mmu-mir-8112, mmu-mir-6942, mmu-mir-5100, mmu-mir-6999, mmu-mir-7657, mmu-mir-503, mmu-mir-7087, mmu-mir-7033, mmu-mir-152, mmu-mir-6898, mmu-mir-7084, mmu-mir-7079, mmu-mir-7034, mmu-mir-6516, mmu-mir-705, mmu-mir-22, mmu-mir-709, mmu-mir-8118, mmu-mir-542, mmu-mir-423, mmu-mir-7061, mmu-mir-3620, mmu-mir-181b-1,
mmu-mir-8100, mmu-mir-1934, mmu-mir-33, mmu-mir-5133, mmu-mir-7051, mmu-mir-16-1, mmu-mir-140, mmu-mir-7027, mmu-mir-7665, mmu-mir-6960, mmu-mir-7219, mmu-mir-7018, mmu-mir-6971, mmu-mir-3095, mmu-mir-6391, mmu-let-7a-1, mmu-mir-5616, mmu-mir-5128, mmu-mir-1955, mmu-mir-6932, mmu-mir-6959, mmu-mir-100, mmu-mir-125a, mmu-mir-6915, mmu-mir-378a,
mmu-mir-7667, mmu-mir-3971, mmu-mir-7662, mmu-mir-7659, mmu-mir-7090, mmu-mir-7023, mmu-mir-6903, mmu-mir-7063, mmu-mir-3076, mmu-mir-6541, mmu-mir-7070, mmu-mir-7647, mmu-mir-6938, mmu-mir-6345, mmu-mir-7227, mmu-mir-3066, mmu-mir-7117, mmu-mir-6387, mmu-mir-7026, mmu-mir-20a, mmu-mir-1950, mmu-mir-7020, mmu-mir-6909, mmu-mir-218-1, mmu-mir-6928,
mmu-mir-7664, mmu-mir-6920, mmu-mir-6992, mmu-mir-7674, mmu-mir-5710, mmu-mir-692-2, mmu-mir-1927, mmu-mir-7069, mmu-mir-17, mmu-mir-1903, mmu-mir-3473e, mmu-mir-351, mmu-mir-5134, mmu-mir-6965, mmu-mir-7013, mmu-mir-7652, mmu-mir-7655, mmu-mir-1947, mmu-mir-6400, mmu-mir-7649, mmu-mir-7676-2, mmu-mir-103-1, mmu-mir-6980, mmu-mir-6976, mmu-mir-1929,
mmu-mir-3473f, mmu-mir-1306, mmu-mir-1b, mmu-mir-3061, mmu-mir-7661, mmu-mir-7238, mmu-mir-193a, mmu-mir-8094, mmu-mir-6935, mmu-mir-6910, mmu-mir-7075, mmu-mir-7009, mmu-mir-8102, mmu-mir-5098, mmu-mir-6993, mmu-mir-26b, mmu-mir-31, mmu-mir-7060, mmu-mir-5125, mmu-mir-34b, mmu-mir-7243, mmu-mir-7670, mmu-mir-3473a, mmu-mir-7578, mmu-mir-1907,
mmu-mir-8092, mmu-mir-15b, mmu-mir-322, mmu-mir-3058, mmu-mir-7059, mmu-mir-8101, mmu-mir-6907, mmu-mir-7068, mmu-mir-1943, mmu-mir-28a, mmu-mir-1893, mmu-mir-6936, mmu-mir-6994, mmu-mir-8093, mmu-mir-7a-1, mmu-mir-30e, mmu-mir-8097, mmu-mir-8103, mmu-mir-18a, mmu-mir-350, mmu-mir-7015, mmu-mir-687, mmu-mir-8114, mmu-mir-331, mmu-mir-207,
mmu-mir-7001, mmu-mir-1958, mmu-mir-7672, mmu-mir-143, mmu-mir-6905, mmu-mir-6922, mmu-mir-719, mmu-mir-7669, mmu-mir-1942, mmu-mir-6963, mmu-mir-877, mmu-mir-692-1, mmu-mir-6921, mmu-mir-1843b, mmu-mir-25, mmu-mir-148b, mmu-mir-5619, mmu-mir-149, mmu-mir-30a, mmu-mir-30c-1, mmu-mir-1892, mmu-mir-7663, mmu-mir-706, mmu-mir-6353, mmu-mir-6966,
mmu-mir-1981, mmu-mir-3572, mmu-mir-5621, mmu-mir-1931, mmu-mir-7008, mmu-mir-1960, mmu-mir-8090, mmu-mir-702, mmu-mir-598, mmu-mir-6914, mmu-mir-7226, mmu-mir-7065, mmu-mir-93, mmu-mir-6951, mmu-mir-652, mmu-mir-345, mmu-mir-1949, mmu-mir-126a, mmu-mir-7042, mmu-mir-6946, mmu-mir-320, mmu-mir-7019, mmu-mir-574, mmu-mir-6904, mmu-mir-7038,
mmu-mir-151, mmu-mir-7081, mmu-mir-92a-1, mmu-mir-761, mmu-mir-5130, mmu-mir-6958, mmu-mir-7119, mmu-mir-188, mmu-mir-6977, mmu-mir-5622, mmu-mir-7028, mmu-mir-686, mmu-mir-7237, mmu-mir-7675, mmu-mir-3060, mmu-mir-704, mmu-mir-6988, mmu-mir-21a, mmu-mir-6403, mmu-mir-3069, mmu-mir-6979, mmu-mir-7053, mmu-let-7i, mmu-mir-3087, mmu-mir-7066,
mmu-mir-7116, mmu-mir-343, mmu-mir-6984, mmu-mir-7077, mmu-mir-6970, mmu-mir-29b-2, mmu-mir-5615-2, mmu-mir-7225, mmu-mir-3569, mmu-mir-326, mmu-mir-7049, mmu-mir-32, mmu-mir-199b, mmu-mir-6962, mmu-mir-3064, mmu-mir-6937, mmu-mir-181a-1, mmu-mir-6919, mmu-mir-872, mmu-mir-6996, mmu-mir-694, mmu-mir-7677, mmu-mir-335, mmu-mir-29c, mmu-mir-3084-2,
mmu-mir-7012, mmu-mir-6950, mmu-mir-193b, mmu-mir-7078, mmu-mir-6948, mmu-mir-500, mmu-let-7g, mmu-mir-6997, mmu-mir-450b, mmu-mir-7115, mmu-mir-128-1, mmu-mir-5046, mmu-mir-7017, mmu-mir-5625, mmu-mir-340, mmu-mir-1839, mmu-mir-3097, mmu-mir-27b, mmu-mir-24-1, mmu-mir-3113, mmu-mir-3103, mmu-mir-191, mmu-mir-210, mmu-mir-707, mmu-mir-1198,
mmu-mir-7651, mmu-mir-6931, mmu-mir-199a-1, mmu-let-7a-2, mmu-mir-7036a, mmu-mir-205, mmu-mir-6952, mmu-mir-5101, mmu-mir-6399, mmu-mir-5131, mmu-mir-1951, mmu-mir-155, mmu-mir-1192, mmu-mir-7029, mmu-mir-1982, mmu-mir-219c, mmu-mir-3473d, mmu-mir-7002, mmu-mir-5709, mmu-mir-147, mmu-mir-7000, mmu-mir-7067, mmu-mir-19a, mmu-mir-6912, mmu-mir-1843a,
mmu-mir-1967, mmu-mir-30d, mmu-mir-3057, mmu-mir-425, mmu-mir-130a, mmu-mir-145a, mmu-mir-23b, mmu-mir-693, mmu-mir-3535, mmu-mir-5113, mmu-mir-7006, mmu-mir-7031, mmu-mir-701, mmu-mir-1191a, mmu-mir-6987, mmu-mir-677, mmu-mir-7052, mmu-mir-7039, mmu-mir-5124a, mmu-mir-3082, mmu-mir-7054, mmu-mir-6900, mmu-mir-6913, mmu-mir-362, mmu-mir-546,
mmu-mir-1966, mmu-mir-7673, mmu-mir-505, mmu-mir-6947, mmu-mir-7037, mmu-mir-16-2, mmu-mir-1902, mmu-let-7e, mmu-mir-6986, mmu-mir-7118, mmu-mir-7668, mmu-mir-5106, mmu-mir-698, mmu-let-7f-2, mmu-mir-3101, mmu-mir-7650, mmu-mir-7648, mmu-mir-450a-1, mmu-mir-6896, mmu-mir-1983, mmu-mir-1938, mmu-mir-6933, mmu-mir-34c, mmu-mir-6897, mmu-mir-92b,
mmu-mir-7646, mmu-mir-7071, mmu-mir-6916, mmu-mir-6945, mmu-mir-6407, mmu-mir-7046, mmu-mir-19b-1, mmu-mir-8098, mmu-mir-7653, mmu-mir-6899, mmu-mir-219b, mmu-mir-6953, mmu-mir-365-1, mmu-mir-6967-1, mmu-mir-6990, mmu-mir-1956, mmu-mir-678, mmu-mir-6402, mmu-mir-5624, mmu-mir-5132, mmu-mir-2139, mmu-mir-7658, mmu-mir-7654, mmu-mir-7057, mmu-mir-1249,
mmu-mir-6964, mmu-mir-186, mmu-mir-6967-2, mmu-mir-5623, mmu-mir-455, mmu-mir-185, mmu-mir-107, mmu-mir-697, mmu-mir-3091, mmu-mir-700, mmu-mir-6968

Transcription factor: Pparg (peroxisome proliferator activated receptor gamma)
